peeling skin syndrome 1
Rattus norvegicus, Alliance of Genome Resources disease annotations

A peeling skin syndrome that has material basis in homozygous mutation in the CDSN gene on chromosome 6p21.33.

Identifier: DOID:0070520
Synonyms: generalized inflammatory peeling skin syndrome; inflammatory peeling skin syndrome; peeling skin syndrome type B; PSS1
Parent terms: is a peeling skin syndrome
Evidence codes: IEA electronic annotation

Associated genes (1):
- Cdsn (corneodesmosin): implicated via orthology, IEA based on CDSN (Hsa)
